Organism: Homo sapiens
Source: Harmonizome dataset GWASdb SNP-Disease Associations
Set type: disease
Association: gene-disease associations by manual GWAS curation
Measurement: genetic association by data aggregation from genome-wide association and other genetic association studies

Genes (339):
HERC2, MC1R, IRF4, AFG3L1P, FANCA, OCA2, CDK10, ZNF276, DPEP1, SPATA33, SPIRE2, AR, CHMP1A, PRDM7, EDA2R, TNXB, DBNDD1, ANKRD11, TSBP1, CTXN2, TCHH, TPCN2, NOTCH4, CPNE7, C2,
MUC22, OPHN1, IL13, SPG7, HLA-C, CCHCR1, HEPH, ZNF365, SLC45A2, SPATA2L, HCP5, IL12B, TNF, TRIM15, DRC4, ABHD16A, DUT, CENPBD1P, LST1, BTNL2, DEF8, PSORS1C1, SLC24A4, TYR, GLB1,
REV3L, ZNF778, SLC12A1, HLA-DOB, SLC24A5, MUCL3, CSMD1, KCNH7, LOC285626, MUC21, RNF5, TRAF3IP2, CDK5RAP1, RAD50, TRIM40, DDX39B, SHC4, ZMIZ1, DDR1, TCF19, HDAC9, MCCD1, EXOC2, IL2RA, WHR1,
ATP6V1G2-DDX39B, TNFAIP3, TUBB3, NTM, HCG22, GJB2, CAST, HCG9, NOS2, TYK2, MICB, CIROZ, DACH1, TRIM31, ZNF816-ZNF321P, CCDST, CEP152, OPCML, SPPL2C, MBNL2, TCF25, ATP8B4, THRB, FBXL19, STAT2,
FBXO40, SLC14A2, SLC16A12, PIGU, ZC3H12D, STXBP5L, NCOA6, GRM5, MAPT, SEMA6D, SPATA2, MAPT-AS1, EIF6, POU5F1, PRORP, KANSL1, RTEL1, IL23R, SNORD48, KIF3A, LOC100288310, TMEM232, CRHR1, FRAS1, ACSF3,
HLA-A, THADA, PTGER3, HCG26, MALRD1, PRKAG2, NOTCH1, KIRREL3, STX17, FHIT, ADAMTS20, CRACR2A, WNT10A, PAK6, NREP, SLC22A23, COG6, RNF114, ITK, ST8SIA5, APOLD1, ALDH1A1, ST3GAL3, OAF, ADIPOR2,
PRDM15, ANO2, TFDP1, THTPA, CAMK2G, EPAS1, NTN4, PPARGC1B, WWOX, LDLRAD3, CPVL, LGR4, POLR3G, NELL1, LMO1, ITLN2, PPP3CA, MICA, IQSEC3, ZNF217, TSHR, NCF4, ZNF521, CLEC16A, TSC1,
ALPK1, ZDHHC23, PELI1, MAGI2, ZNF407, BCL7C, CAPZB, EHMT2, HCG23, ACOX1, STARD13, IMPG2, LOC400655, UNC5C, PHF12, ANKRD55, TRAP1, THSD4, CASC2, LRRN2, DCBLD1, ARHGAP31, ACO1, SETD1A, RALGDS,
ATF6B, FTO, RYR2, NAV2, MYLK, EFCAB5, TSPAN18, TMEM273, SOX5, ILF3, CGNL1, SF3A2, LOC646890, TMEM131L, RIGI, TVP23A, FBN1, M6PR, ZNF18, FNDC3B, MSH5, TMEM100, MAML2, COL28A1, IL1R2,
SERPINB8, CPNE4, ST3GAL1, CD244, CHST8, INSC, AFG2A, ETV6, PCBP1-AS1, ALAD, ACAP2, HSPA1L, LOC440040, STXBP6, PRKCQ, CFAP161, ESPNP, FAM91A1, TGM6, RNF103-CHMP3, PHLDB2, YPEL1, PPIL2, ELMO1, ZBTB16,
MAPK6, ANKRD44, ITSN2, ACCSL, CNTNAP5, VPS13B, ORC5, IVD, EPB41L4A, SEMA5B, ADAMTS6, TMTC1, MS4A14, ITPR1, CTNND2, CDH13, DZANK1, SCG3, TMEM215, DLGAP1, IQSEC2, TSEN54, COL4A2, SEMA3A, SGK1,
GSDMB, ASL, BEND6, SLC26A6, LOC152225, LGALS14, CASP6, RELN, ARVCF, GALNT18, PAPSS2, SHLD2, MOB3B, PLXNC1, CDH19, NPSR1, CRLS1, COL6A2, LRP1B, HS3ST4, ETV7, ZNF605, PRR5L, GAK, DPF3,
RAD52, GTF2A1, LINC01194, ZNF677, AKAP13, UBE2E2, MPDZ, CPEB2, FA2H, CEP72, GRXCR1, UBE2L3, MTHFD1L, TCF4, SORCS1, TTLL5, ZC3H12C, CDH4, GSDMA, TMEM51-AS1, FUT2, CFAP77, SLC20A2, PEMT, ERBB4,
SOS2, NTRK2, NFKBIA, SLC44A4, CSN3, ST18, DDAH1, CDSN, ERAP1, UBR7, TAP2, ERAP2, BCL2, ADAMTSL1

Gene list: integumentary system disease
A disease of anatomical entity that is located_in the integumentary system comprising the skin and its appendages. (Human Disease Ontology, DOID_16)
Link: http://jjwanglab.org/gwasdb/gwasdb2/gwasdb2/go_trait/DOID:16
